Disease: aortic valve insufficiency
Species: Xenopus tropicalis
Database: Alliance of Genome Resources disease annotations
Description: An aortic valve disease that is characterized by leaking of the aortic valve of the heart causes blood to flow in the reverse direction during ventricular diastole, from the aorta into the left ventricle.
Identifier: DOID:57
Synonyms: aortic incompetence; aortic insufficiency; Aortic Regurgitation; Aortic Valve Incompetence; aortic valve regurgitation; Corrigan's disease
Parent terms: is a aortic valve disease
Evidence codes: IEA electronic annotation

Associated genes (2):
- ccn2 (cellular communication network factor 2): marker via orthology, IEA based on Ccn2 (Rno)
- mbl2 (mannose binding lectin 2): implicated via orthology, IEA based on MBL2 (Hsa)
